Organism: Homo sapiens
Source: Harmonizome dataset COMPARTMENTS Curated Protein Localization Evidence Scores
Set type: cellular component
Association: protein-cellular component associations by integrating evidence from manual literature curation
Measurement: association by literature curation

Genes (10):
TCIRG1, ATP6V0E1, ATP6V0D1, ATP6V0D2, ATP6V0C, ATP6V0B, ATP6V0A2, ATP6V0A1, ATP6V0A4, ATP6V0E2

Set: proton-transporting v-type atpase, v0 domain
A protein complex that forms part of a proton-transporting V-type ATPase and mediates proton transport across a membrane. The V0 complex consists of at least four different subunits (a,c,d and e); six or more c subunits form a proton-binding rotor ring. (Gene Ontology, GO_0033179)
